Organism: Homo sapiens
Source: ChEA3, GTEx co-expression library
Content: the 300 genes whose expression follows the factor's most closely across GTEx samples

Co-expressed genes (300):
B3GNT9, SDC2, GLT8D2, CLN5, LTBP3, SEC31A, TCTN3, SCUBE3, POFUT2, CPQ, POGLUT3, SLC12A4, ITGB3, PPIL4, CHST14, RAB34, RBMS3, UGGT2, MAN2B2, SEC24D, CYBRD1, PDIA3, KCTD10, TMEM248, GOLGA8R,
TMEM263, PARM1, TXNDC15, LAMB2, FKBP7, FBXO45, EFEMP2, GLIS3, ID3, LEPROT, TMEM267, FZD1, NPNT, VSTM4, VGLL4, HEXA, TMED4, FAM114A1, BMPR1A, PIBF1, ZNF618, HSPG2, TTC28, TWSG1, ZFHX3,
PTPN9, WWTR1-AS1, FMOD, CTBP2, FNDC3B, ITGA9, FBXW8, PRSS23, CFAP97, PKD2, SENP6, GLG1, GATAD1, BTBD19, IFT25, ANTXR1, PPIB, TMEM35B, TMEM214, TCF7L1, PRDM5, PAWR, STXBP4, ISLR, PITHD1,
EVC, IGFBP7, GLIS2, GANAB, ARL13B, ACVR1, ARCN1, FKBP10, ANXA5, PPIC, YAP1, GOLGA8Q, FUBP3, SYDE1, SLC30A5, ATP13A3, MESD, EXT2, GINM1, FBLN5, ITGA3, UTRN, RPS6KA6, BCAM, SNX1,
KDELR2, LRP5, PLA2R1, FUBP1, KDELR1, FTX, TMED7, PTPRG, SLC17A5, TRIP6, TOLLIP, KIF7, CALR, CD151, ZNF676, LINC01852, GSK3A, MSANTD2, EVC2, SPART-AS1, MBTPS1, TSHR, TTC14, RGL3, KIF1B,
SIX5, SMAD9, PLS3, CTSO, TINAGL1, EFEMP1, SNTB2, COPB1, SON, SCARF2, MYH9, MAGED2, CAV2, L3HYPDH, CCDC50, NPHP3, PRRC1, PLVAP, WWC2, LTBP2, PDGFC, IL15, WBP2, MXRA8, SULF1,
AFF1, ZNF665, EXT1, NAV2, FAT4, SS18, ZNF559, TNPO1, CRTAP, ESYT2, LDLRAD2, RNF157, SLFN11, PTTG1IP, GULP1, ECE1, ARMCX2, ARF4, LOXL1-AS1, TGFBR2, TG, ATP6V1F, EOLA1-DT, NBEAL1, PDGFRB,
TVP23C, LCMT1, EPHA3, TASOR2, COL18A1, AFF4, ESD, CDR2, LATS2, ACOT8, DNAJC13, CLIC4, EOLA2-DT, CD63, ARHGEF17, BLOC1S2, C2CD2L, GOLGA8M, GLT8D1, ITGB1, KATNB1, LY6S-AS1, ZNF148, PCDHB7, ABL1,
ABI3BP, FNDC3A, TMEM109, SREK1, APBB2, ATL3, SPICE1, MARVELD1, ARHGAP6, MAPT, AXL, MIPOL1, TMEM243, HSP90B1, PABPC5, TMEM39A, UBE2Q2P1, PRTG, VPS26B, TIMP2, PGF, NAALADL2, PABPC4L, SLC5A8, STT3A,
RYK, SEC63, ACTN4, NFAT5, CRYGN, LAYN, RSU1, SLC26A4, TMCO4, NUP160, OLFML2B, CCDC102A, TMEM63B, SMAD2, NEURL1, COL4A2, LINC01278, TMED10, EFCAB13, LRRC41, COBL, WDR47, TUBA4A, TCEAL9, POLI,
FNDC1, DNAJC10, CAVIN1, SPATA2, EPS8, MXRA7, POFUT1, SPRY4, TCTN1, BTBD7, SELENOF, SEC11A, CRKL, SPTBN2, NR4A2, PAX8, DCTD, HEXB, MAPRE3, PLPP3, RBM43, TLN1, JMJD8, SLC39A7, FCHO1,
GXYLT2, COL14A1, B3GNT4, CYP20A1, POGLUT2, GGT5, ACSL6, KIF21A, HEMK1, GOLGA7B, MSC-AS1, PLSCR4, SEMA3D, UGDH-AS1, DNAJC7, FOXRED1, PINK1, CDC27, CCSAP, CIAO3, SRSF10, CCDC8, LTBP1, ATP8B2, ZNF512

Transcription factor: CREB3L2 (cAMP responsive element binding protein 3 like 2)
